Organism: Homo sapiens
Source: MSigDB 2026.2.Hs, GO biological process

Members (58):
BMP10, BMPR1A, CPE, DLL4, DSP, EDNRA, ENG, FGFR2, FKBP1A, FOXF1, FOXH1, GATA3, GATA4, GSK3A, HAND1, HAND2, HEY1, HEY2, HEYL, ISL1, JAG1, LRP2, MED1, MEF2C, MESP1,
MYBPC3, MYH6, MYH7, MYL2, MYL3, NKX2-5, NOG, NOTCH1, NPY2R, NPY5R, NRG1, PKP2, POU4F1, PROX1, RBPJ, RYR2, SEMA3C, SFRP2, SMAD4, SMAD7, SOX4, TBX20, TBX5, TGFB1, TGFB2,
TGFBR1, TGFBR2, TGFBR3, TNNC1, TNNI3, TNNT2, TPM1, ZFPM2

Gene list: GOBP_CARDIAC_VENTRICLE_MORPHOGENESIS
cardiac ventricle morphogenesis
Exact source: GO:0003208
